Organism: Homo sapiens
Source: ChEA3 tissue library, pancreas
Content: genes co-expressed with the factor in samples of this tissue

Co-expressed genes (300):
CHAF1A, UHRF1, SMC4, BLM, KIF14, MCM4, MCM10, MTHFD1, KNL1, STIL, ATAD2, MKI67, INCENP, POLQ, TCOF1, TACC3, FANCI, NCAPD2, CIT, LMNB2, BRIP1, NCAPG, TICRR, BRCA2, KIF15,
NCAPG2, MCM3, ASPM, LMNB1, CKAP2L, E2F8, EZH2, ESPL1, KIF18A, ORC1, SMC2, NCAPH, CENPF, KIF18B, E2F1, RAD54L, KNTC1, KIF11, KIF4A, EXO1, KIF24, DTL, MCM8, DIAPH3, GTSE1,
SPAG5, CDCA7L, BUB1B, KIF23, CENPI, HASPIN, HELLS, DDX12P, DHFR, WDR62, PRC1, WDHD1, CCNF, FOXM1, POLE, CLSPN, MCM7, GINS1, SHCBP1, DNA2, DSCC1, GEN1, CIP2A, KIF20B, HJURP,
ZIC5, MCM6, BUB1, ANLN, CDCA7, PKMYT1, CENPE, KIFC1, PLK4, CKAP5, MELK, TMPO, RBL1, NSD2, RACGAP1, RRP1B, NCAPD3, LIG1, PLK1, TRIP13, RFWD3, CDC45, TROAP, TIMELESS, TYMS,
NEMP1, NOP2, TOP2A, KIF22, PRKDC, NACC1, ECT2, TPX2, CKAP2, MYBL2, MCM5, DNAAF5, E2F2, MTBP, ARHGAP11A, NDE1, TOPBP1, MYBBP1A, CHEK1, PFAS, KIF2C, COTL1, PRR11, TRERF1, AC243687.1,
CENPO, DBF4B, NDC80, MCIDAS, MYBL1, MCM2, ERCC6L, TEDC2, NUSAP1, DLGAP5, FAM81A, SGO2, UTP14A, HOXB7, MSH2, AURKA, RAD54B, SPDL1, ACOT7, CGAS, DDIAS, CDCA5, CDT1, IRAK1, KIF20A,
NASP, TOMM40, CDC25A, MGME1, MRE11, DEPDC1, ZNF367, PDCD11, ZNF296, NUP85, CPAP, TCF19, DDX46, CCNA2, FIGNL1, NUP107, CCDC15, FANCA, OTX1, CDC25B, CDC6, XPO6, PHF19, TLR6, TAF4,
PPM1G, CDCA8, TK1, ANAPC1, CDCA2, SMC6, U2AF2, HMMR, P2RX5, POGLUT3, IL9RP3, POLD1, OSR2, HDGF, GRK6, DHX37, SNX18P7, DDX27, ATAD3A, HNRNPAB, DSN1, LIN9, PSRC1, SASS6, CAD,
CEP250, FANCM, E2F7, EME1, ODF2, ZC3H18, CD109, ZIC2, SGO1, HROB, CDC7, TTK, CEP55, SPC24, PPRC1, POLA2, NUP188, TRIM28, NDC1, PTPN14, RAD51, PAK2, PARPBP, TOP1MT, EXOSC10,
RAD18, SLC35F2, KHSRP, PAXIP1, GRWD1, ATIC, GART, SAPCD2, PAICS, LYAR, ALYREF, RP11-22B23.1, CASP2, ARMC7, BCL2L12, SLFNL1, DLX1, GATA2, KPNB1, HCFC1, BIRC5, ARHGAP11B, TCFL5, FAM111B, RUVBL2,
CHEK2, RP11-424C20.2, POLE2, NEIL3, ZWILCH, FANCB, CCNE1, HMGB2, NUP155, IGF2BP2, SNX5, BRME1, LETM1, ERFE, POP1, NUCLEOLIN, PYGL, PRIM2, RAD51AP1, USP32P3, SMPD4, EIF4G1, RP11-381E24.1, RP11-686D22.3, EIF3B,
PAQR4, OSBPL1A, GPSM2, NSUN2, RP11-55J15.2, ANKRD13B, VARS1, RGS19, CDK1, UBQLN4, HEATR1, FOXK2, CNOT3, DBF4, HOXA11, SACK1D, SIX1, KRT8P12, TEAD4, CDCA4, NOC2L, HNRNPA2B1, SIGMAR1, AFAP1, ZWINT

Transcription factor: DNMT1 (DNA methyltransferase 1)
